negative regulation of cell cycle G2/M phase transition (GO:1902750)
Homo sapiens, miEAA, GO Annotations indirect mature

microRNAs (21):
hsa-miR-155-5p hsa-miR-5695 hsa-miR-4749-3p hsa-miR-519e-5p hsa-miR-548av-3p hsa-miR-6769a-3p hsa-miR-100-5p hsa-miR-222-3p hsa-miR-6892-3p hsa-miR-484 hsa-miR-4261 hsa-miR-148b-3p hsa-miR-6856-3p hsa-miR-181a-5p hsa-miR-519d-5p hsa-miR-142-3p hsa-miR-548g-3p hsa-miR-515-5p hsa-miR-615-3p hsa-miR-7-5p hsa-miR-875-3p
